Gene list: Activated point mutants of FGFR2
Species: Homo sapiens
Database: Harmonizome dataset Reactome Pathways
Link: http://www.reactome.org/PathwayBrowser/#/R-HSA-2033519
Set type: pathway
Association: protein-pathway associations from curated pathways
Measurement: association by literature curation

Genes (17):
FGF1, FGF10, FGF16, FGF17, FGF18, FGF2, FGF20, FGF22, FGF23, FGF3, FGF4, FGF5, FGF6, FGF7, FGF8, FGF9, FGFR2
